# Pediatric ulcerative colitis

Organism: Homo sapiens
Source: Enrichr library Rare Diseases GeneRIF Gene Lists
Set type: genes associated with a disease
Resource: https://www.ncbi.nlm.nih.gov/gene/about-generif

Genes (21):
CCL11 CD209 CRP CXCL5 FOXP3 HMGB1 IDO1 IL10RA IL10RB IL33 MEFV MIR4284 NAT1 PKM PRSS1 RAC1 S100A9 TGFB1 TNF TNFRSF6B TP53
